PMC2842130__F9
Homo sapiens, Harmonizome dataset PFOCR Pathway Figure Associations 2024

Redoxosomal signaling for IL-1B and TNFA pathways (Pathway Figure Optical Character Recognition, )

Study: PMC2842130
Link: https://pfocr.wikipathways.org/figures/PMC2842130__F9.html
Set type: pathway
Association: protein-pathway associations extracted from figures in published literature
Measurement: association by literature curation

Genes (7):
TRADD, IL1R1, SOD1, TNF, TRAF6, MYD88, TRAF2
